Organism: Schizosaccharomyces pombe
Source: PomBase single-locus phenotype annotations

Genes whose perturbation gives this phenotype (3):
- chk1 (protein kinase Chk1): chk1delta (deletion, Chromatin immunoprecipitation experiment) PMID:24806966
- mre11 (Mre11 nuclease): mre11-D65N (amino_acid_mutation, Not assayed or wild type, Chromatin immunoprecipitation experiment) PMID:24806966
- cds1 (replication checkpoint kinase cds1): cds1delta (deletion, Chromatin immunoprecipitation experiment) PMID:24806966

Phenotype: normal regulation of DNA replication during replication fork arrest
A regulation phenotype observed in the vegetative growth phase of the life cycle in which regulation of DNA replication is normal (i.e. indistinguishable from wild type) when one or more replication forks arrest.
Identifier: FYPO:0004252
Synonyms: normal regulation of DNA replication during replication fork arrest during mitotic cell cycle; normal regulation of DNA replication during replication fork arrest during vegetative growth; normal regulation of nuclear cell cycle DNA replication during replication fork arrest
Parent terms: is a normal regulation of DNA replication
